# KRT5

Organism: Homo sapiens
Source: miEAA, miRTarBase mature

microRNAs (2):
hsa-miR-335-5p, hsa-miR-196a-5p
